Compound: PD233071
Species: Homo sapiens
Database: Probes & Drugs

Targets (4):
- KMT2A (lysine methyltransferase 2A): biochemical pActivity 4.9
- LMNA (lamin A/C): biochemical pActivity 7.55
- MEN1 (menin 1): biochemical pActivity 4.9
- TDP1 (tyrosyl-DNA phosphodiesterase 1): biochemical pActivity 4.05
